Organism: Mus musculus
Source: Mouse Genome Informatics, Mammalian Phenotype annotations of single-gene genotypes

Genes whose perturbation gives this phenotype (8):
- Rab10 (RAB10, member RAS oncogene family): Rab10<tm1Tax>/Rab10<tm1Tax> PMID:25860786
- Arfrp1 (ARF related protein 1): Arfrp1<tm1Asch>/Arfrp1<tm1Asch> PMID:11839814
- Tfap2c (transcription factor AP-2, gamma): Tfap2c<tm1Will>/Tfap2c<tm1Will> PMID:12015300
- Prmt1 (protein arginine N-methyltransferase 1): Prmt1<Gt(U3BetaGeo)7.4.2Rul>/Prmt1<Gt(U3BetaGeo)7.4.2Rul> PMID:10848611
- Rangap1 (RAN GTPase activating protein 1): Rangap1<Gt(U3neo)1B6Rul>/Rangap1<Gt(U3neo)1B6Rul> PMID:8314081
- Hnf1b (HNF1 homeobox B): Hnf1b<tm1Sce>/Hnf1b<tm1Sce> PMID:10518496
- Tln1 (talin 1): Tln1<tm1Crit>/Tln1<tm1Crit> PMID:11084655
- Exosc1 (exosome component 1): Exosc1<em1(IMPC)J>/Exosc1<em1(IMPC)J> PMID:37940010

Phenotype: absent ectoplacental cavity
absence of the closed space within the ectoplacental cone, formed by the fusion of the parts of the amniotic fold that separate it from the amniotic cavity
Identifier: MP:0011207
Synonyms: absent epamniotic cavity
Parent terms: is a abnormal ectoplacental cavity morphology
